MP:0005157 holoprosencephaly
Mus musculus, Enrichr library MGI Mammalian Phenotype 2017

Set type: genes associated with a phenotype

Genes (30):
- Cdon (cell adhesion associated, oncogene regulated)
- Col2a1 (collagen, type II, alpha 1)
- Cripto (cripto, EGF-CFC family member)
- Dctn5 (dynactin 5)
- Disp1 (dispatched RND transporter family member 1)
- Dync2h1 (dynein cytoplasmic 2 heavy chain 1)
- Fat1 (FAT atypical cadherin 1)
- Foxh1 (forkhead box H1)
- Foxp4 (forkhead box P4)
- Hhat (hedgehog acyltransferase)
- Hic1 (hypermethylated in cancer 1)
- Ift172 (intraflagellar transport 172)
- Katnb1 (katanin p80 (WD40-containing) subunit B 1)
- Lrp2 (low density lipoprotein receptor-related protein 2)
- Mks1 (MKS transition zone complex subunit 1)
- Nodal (nodal growth differentiation factor)
- Pgap1 (post-GPI attachment to proteins 1)
- Shh (sonic hedgehog signaling molecule)
- Six3 (sine oculis-related homeobox 3)
- Smad2 (SMAD family member 2)
- Smo (smoothened, frizzled class receptor)
- Stil (Scl/Tal1 interrupting locus)
- Tctn1 (tectonic family member 1)
- Tgif1 (TGFB-induced factor homeobox 1)
- Tmem67 (transmembrane protein 67)
- Trappc10 (trafficking protein particle complex 10)
- Ttbk2 (tau tubulin kinase 2)
- Twsg1 (twisted gastrulation BMP signaling modulator 1)
- Vax1 (ventral anterior homeobox 1)
- Zic2 (zinc finger protein of the cerebellum 2)
